# PLAG1 (PLAG1 zinc finger) (part 2 of 2)

Organism: Homo sapiens
Source: TFLink, small- and large-scale evidence

Targets, continued:
MRPL40, MRPL41, MRPL45, MRPL51, MRPL55, MRPS11, MRPS15, MRPS16, MRPS17, MRPS18C, MRPS2, MRPS24, MRPS30, MRPS33, MRPS34, MRPS7, MRRF, MSANTD1, MSANTD4, MSH5, MSH6, MSI1, MSI2, MSL1, MSL2,
MSN, MSTO1, MTA2, MTCH1, MTCH2, MTDH, MTERF2, MTERF3, MTF1, MTFP1, MTFR1L, MTG1, MTG2, MTHFD1, MTHFD1L, MTHFR, MTHFS, MTHFSD, MTM1, MTMR1, MTMR10, MTMR14, MTMR4, MTMR8, MTOR,
MTPAP, MTR, MTRES1, MTRFR, MTRR, MTSS2, MTX1, MTX2, MUC1, MUS81, MVD, MVK, MXD1, MXD3, MXD4, MXRA8, MYB, MYBBP1A, MYBL2, MYC, MYD88, MYDGF, MYEOV, MYH10, MYL12A,
MYL4, MYL5, MYLK3, MYMK, MYO15B, MYO18A, MYO19, MYO1B, MYO1C, MYO3A, MYO9A, MYO9B, MYPOP, MYRF, MYRIP, MYSM1, MZF1, N4BP2, N4BP3, NAA15, NAA38, NAA40, NAA50, NAA60, NAB2,
NABP1, NABP2, NADK, NADK2, NAGK, NAGLU, NAGPA, NAIF1, NALF1, NAMPT, NANOS1, NANOS3, NAP1L1, NAP1L4, NAPA, NAPEPLD, NAPRT, NARF, NARS2, NAT10, NATD1, NAV2, NBN, NBPF1, NBPF12,
NCALD, NCAPD2, NCAPG2, NCAPH, NCBP1, NCDN, NCKAP1, NCKIPSD, NCLN, NCOA1, NCOA2, NCOA4, NCOA5, NCOA6, NCOR2, NCR3LG1, NCS1, NDC1, NDC80, NDE1, NDFIP2, NDRG1, NDST1, NDUFA11, NDUFA7,
NDUFAF4, NDUFAF5, NDUFAF6, NDUFB1, NDUFB2, NDUFB3, NDUFC1, NDUFS1, NDUFS2, NDUFS6, NDUFS7, NDUFV1, NDUFV2, NDUFV3, NECAB2, NECAB3, NECAP2, NEDD1, NEDD4L, NELFA, NELFE, NEMP1, NENF, NES, NET1,
NETO2, NEU1, NEURL2, NF2, NFAT5, NFATC3, NFE2L1, NFIA, NFIB, NFIC, NFIL3, NFKB1, NFKB2, NFKBIA, NFKBIB, NFRKB, NFX1, NGEF, NGLY1, NHEJ1, NHLRC2, NHSL3, NIBAN1, NIBAN3, NIFK,
NIPBL, NIPSNAP1, NIPSNAP2, NISCH, NIT1, NKAIN1, NKAIN4, NKIRAS1, NKPD1, NKTR, NLE1, NLGN1, NLN, NMD3, NME1, NME2, NME4, NMNAT1, NMNAT3, NMRAL1, NMRK2, NMT1, NMU, NNT, NOC3L,
NOCT, NOD2, NOL10, NOL4L, NOL6, NOL7, NOL8, NOL9, NOP10, NOP14, NOP56, NOTCH1, NOTCH3, NOTUM, NOXO1, NPAS1, NPHP4, NPHS1, NPL, NPM3, NPPB, NPRL3, NPTN, NPTX1, NPW,
NPY1R, NR1D1, NR1D2, NR1H2, NR2C1, NR2C2, NR2F2, NR2F6, NR3C2, NR4A1, NR5A1, NR6A1, NRARP, NRAS, NRBF2, NRBP1, NRDC, NRIP3, NRL, NRM, NRROS, NSD3, NSFL1C, NSMCE2, NSMCE4A,
NSMF, NSUN2, NT5C, NT5DC2, NT5DC3, NT5M, NTHL1, NTMT1, NTPCR, NTRK1, NUAK2, NUCLEOLIN, NUDCD3, NUDT1, NUDT12, NUDT14, NUDT9, NUMBL, NUP188, NUP50, NUP98, NUS1, NUTF2, NUTM1, NXF1,
NXPE3, NXT1, NXT2, NYAP1, OAF, OAT, OAZ1, OBP2A, OBSCN, OBSL1, OCEL1, ODAD1, ODAD3, ODC1, OGDHL, OGFOD2, OGFOD3, OGFR, OLFM2, OPA1, OPN3, OPRD1, OPRL1, ORAI1, ORAI2,
ORAI3, ORC6, OSBP2, OSBPL1A, OSBPL2, OSBPL5, OSBPL8, OSER1, OSGEP, OSGEPL1, OSGIN1, OSGIN2, OSM, OSR2, OSTM1, OTUD1, OTUD3, OTUD5, OTUD7B, P2RX1, P2RX4, P3H3, P4HB, PA2G4, PAAF1,
PAAT, PABPC1, PABPC4, PABPN1, PACC1, PACRG, PACRGL, PACSIN3, PAFAH1B3, PAFAH2, PAGE4, PAGE5, PAIP1, PAIP2, PAK1, PALB2, PALD1, PALM, PALM2AKAP2, PANK1, PANK2, PANK3, PANK4, PAPOLA, PAQR9,
PARN, PARP6, PARVB, PASK, PATL1, PATZ1, PAXX, PBLD, PBX2, PC, PCBP1, PCBP3, PCCB, PCED1A, PCGF1, PCGF2, PCID2, PCM1, PCNT, PCOLCE, PCSK4, PCSK7, PCYT1A, PCYT2, PDCD2L,
PDCD4, PDCD5, PDCD6, PDCD6IP, PDE12, PDE2A, PDE4A, PDE4C, PDE6D, PDGFB, PDHA1, PDHB, PDHX, PDIA4, PDIA5, PDIK1L, PDK1, PDK2, PDLIM1, PDP1, PDP2, PDPK1, PDPR, PDX1, PDXDC1,
PDXK, PECR, PELI2, PELI3, PEPD, PER1, PER2, PER3, PES1, PEX10, PEX5, PEX7, PFDN4, PFDN5, PFKFB2, PFKFB3, PFKFB4, PFKL, PFKP, PFN1, PFN4, PGAM2, PGAP2, PGAP4, PGAP6,
PGBD3, PGCKA1, PGGHG, PGK1, PGLS, PGM1, PGM2, PGP, PGRMC1, PGRMC2, PHACTR1, PHC2, PHC3, PHETA1, PHF12, PHF13, PHF19, PHF20, PHF20L1, PHF3, PHF5A, PHF7, PHKA2, PHKG2, PHOSPHO2,
PHPT1, PHYH, PI4K2B, PI4KA, PIAS1, PIAS2, PIAS4, PICALM, PIERCE1, PIEZO1, PIGB, PIGBOS1, PIGP, PIGW, PIGX, PIH1D1, PIK3C2A, PIK3CD, PIK3IP1, PIK3R1, PIK3R3, PIK3R4, PIM1, PIM2, PINK1,
PIP4K2B, PIP4K2C, PIP4P1, PIP5K1A, PIP5KL1, PIPOX, PISD, PITPNC1, PITX3, PIWIL4, PKD1, PKD1L2, PKHD1L1, PKM, PKMYT1, PKN1, PKN2, PKP2, PKP3, PKP4, PLA2G12A, PLA2G15, PLA2G4C, PLA2G6, PLAGL1,
PLBD1, PLBD2, PLCB2, PLCD1, PLCG1, PLCG2, PLD3, PLD6, PLEC, PLEKHA4, PLEKHA6, PLEKHA8, PLEKHF2, PLEKHG2, PLEKHG4, PLEKHH3, PLEKHJ1, PLIN2, PLK1, PLK3, PLOD1, PLPP2, PLPPR2, PLTP, PLVAP,
PLXDC1, PLXNA3, PLXNB3, PM20D2, PMM2, PMPCA, PMS2, PNCK, PNISR, PNKD, PNMA3, PNMT, PNO1, PNPLA2, PNPLA6, PNPLA7, PNPLA8, PNPO, PNPT1, PNRC2, POC1A, POFUT1, POFUT2, POFUT3, POGK,
POGLUT1, POGLUT3, POGZ, POLD2, POLDIP2, POLE3, POLE4, POLI, POLR1B, POLR1G, POLR2D, POLR2H, POLR2I, POLR2J, POLR3A, POLR3C, POLR3D, POLR3E, POLR3H, POMGNT1, POMGNT2, PON2, POP1, POU2F1, POU6F2,
PPA1, PPAN, PPAT, PPDPF, PPFIA1, PPFIA3, PPFIA4, PPFIBP2, PPHLN1, PPIA, PPIH, PPIL4, PPM1E, PPM1H, PPOX, PPP1CA, PPP1R12B, PPP1R12C, PPP1R13B, PPP1R13L, PPP1R14B, PPP1R14D, PPP1R16A, PPP1R16B, PPP1R21,
PPP1R3B, PPP1R3D, PPP1R7, PPP1R9A, PPP2CA, PPP2R3C, PPP2R5A, PPP2R5B, PPP3CC, PPP3R1, PPP4R1, PPP4R3A, PPP5D1P, PPP6R2, PPT1, PRAME, PRCD, PRDM11, PRDM15, PRDM16, PRDX4, PRDX5, PRDX6, PRELID1, PRELID3A,
PRELID3B, PREPL, PREX1, PRICKLE3, PRKAB1, PRKACA, PRKAG1, PRKAG2, PRKAR1A, PRKAR1B, PRKAR2B, PRKCA, PRKCSH, PRKD2, PRKRIP1, PRMT1, PRMT3, PRORP, PRPF19, PRPF3, PRPF39, PRPSAP2, PRR5, PRR5-ARHGAP8, PRRC2C,
PRSS21, PRSS27, PRSS57, PRXL2C, PSAP, PSAPL1, PSCA, PSMA7, PSMB1, PSMB10, PSMB3, PSMC4, PSMD10, PSMD13, PSMD2, PSMD6, PSMD9, PSME3, PSME3IP1, PSMG2, PSPH, PSTK, PSTPIP1, PTBP1, PTCD1,
PTCH1, PTDSS1, PTDSS2, PTEN, PTGER1, PTGES3, PTK7, PTMA, PTOV1, PTP4A2, PTP4A3, PTPDC1, PTPMT1, PTPN13, PTPN18, PTPN23, PTPN4, PTPRA, PTPRF, PTPRH, PTPRM, PTPRS, PTPRU, PTTG1IP, PUM2,
PURA, PURB, PURG, PUS1, PUS7, PWWP2B, PXMP4, PXT1, PYCR1, PYCR2, PYGO1, PYGO2, QDPR, QKI, QRFP, QRICH1, QSOX1, QSOX2, QTGAL, QTMAN, QTRT1, QTRT2, R3HCC1, RAB11A, RAB11FIP1,
RAB11FIP2, RAB11FIP4, RAB11FIP5, RAB13, RAB21, RAB22A, RAB24, RAB26, RAB27A, RAB29, RAB30, RAB31, RAB32, RAB33B, RAB39A, RAB3GAP2, RAB3IL1, RAB3IP, RAB40C, RAB4A, RAB5A, RAB7A, RABEP1, RABGAP1, RABGGTB,
RABL6, RAC2, RAC3, RACGAP1, RAD17, RAD21L1, RAD23A, RAD23B, RAD50, RAD51, RAD51C, RAD51D, RAD52, RAD54L, RAD9A, RAD9B, RAG2, RAI1, RAI14, RALGDS, RAN, RANBP1, RANBP10, RANBP3, RANGRF,
RAP1GAP, RAP2B, RAP2C, RAPGEF1, RAPGEF2, RAPGEF3, RAPGEF6, RAPGEFL1, RAPSN, RARA, RARG, RASA4, RASA4B, RASAL1, RASAL3, RASGEF1A, RASGEF1B, RASGEF1C, RASGRP4, RASIP1, RASSF2, RASSF4, RASSF5, RASSF7, RBBP4,
RBBP6, RBBP7, RBBP8, RBCK1, RBKS, RBL1, RBM15, RBM15B, RBM18, RBM19, RBM3, RBM33, RBM38, RBM42, RBM4B, RBM6, RBMXL1, RBPJ, RBX1, RC3H2, RCAN1, RCAN3, RCBTB1, RCC1, RCCD1,
RCE1, RCHY1, RCL1, RCOR1, RCOR3, RCSD1, RDH8, REEP3, REEP5, REEP6, RELB, RELL1, RELN, REPIN1, RER1, RERE, REST, RETREG2, REV1, REX1BD, REXO2, RFESD, RFFL, RFK, RFWD3,
RFX1, RFX4, RFX5, RFXANK, RGL1, RGL2, RGS10, RGS11, RGS12, RGS14, RGS19, RGS3, RGS7, RGS9BP, RHBDD2, RHBDD3, RHCG, RHEB, RHEBL1, RHNO1, RHOA, RHOBTB1, RHOBTB3, RHOC, RHOF,
RHOQ, RIC1, RIDA, RILPL1, RIMOC1, RIMS3, RIN1, RING1, RIOK2, RIOK3, RIPK2, RIPOR1, RIPOR3, RITA1, RLF, RLIG1, RLIM, RMC1, RMDN3, RMI1, RMI2, RMND1, RMP64, RNASEH1, RNASEH2B,
RNASEK, RNASEK-C17orf49, RND2, RNF114, RNF115, RNF14, RNF144A, RNF146, RNF157, RNF166, RNF170, RNF181, RNF185, RNF187, RNF19B, RNF207, RNF214, RNF215, RNF217, RNF220, RNF227, RNF38, RNF4, RNF44, RNFT2,
RNH1, RNMT, ROCK2, ROGDI, RORA, RPA1, RPAP3, RPF2, RPH3AL, RPL10, RPL13, RPL13A, RPL14, RPL15, RPL18, RPL18A, RPL19, RPL22, RPL22L1, RPL23, RPL23A, RPL31, RPL36, RPL36A, RPL36A-HNRNPH2,
RPL36AL, RPL7A, RPL7L1, RPL8, RPLP0, RPP21, RPP38, RPRD1B, RPS12, RPS14, RPS16, RPS19, RPS2, RPS23, RPS28, RPS29, RPS3A, RPS5, RPS6KA4, RPS6KL1, RPUSD1, RPUSD4, RRAGB, RRAGC, RRAGD,
RREB1, RRP1, RRP15, RRP36, RRP8, RRS1, RSAD1, RSBN1L, RSPH3, RSPRY1, RTF1, RTN2, RTN4, RTN4R, RTRAF, RTTN, RUNDC3A, RUNX1, RUSC1, RUSC2, RWDD1, RWDD3, RXRB, RYBP, S100A16,
SACK1A, SACK1G, SACK1H, SAE1, SAG, SAMD11, SAMD13, SAMM50, SAMTOR, SAP25, SAP30, SAPCD2, SARM1, SATB2, SAXO2, SAXO5, SBNO1, SBNO2, SC5D, SCAMP1, SCAMP2, SCAMP3, SCAMP4, SCAMP5, SCAP,
SCAPER, SCARB1, SCARB2, SCFD2, SCLY, SCML2, SCN5A, SCNN1B, SCO1, SCO2, SCPEP1, SCRN1, SCRN3, SCRT1, SCYL1, SCYL2, SDCBP, SDF4, SDHC, SDHD, SDR39U1, SEC11C, SEC14L1, SEC22C, SEC23IP,
SEC24A, SEC31A, SEC61A2, SECISBP2, SEH1L, SEL1L3, SELENOH, SELENOO, SELENOS, SEMA4A, SEMA4B, SEMA4C, SENP2, SENP8, SEPTIN11, SEPTIN2, SEPTIN3, SEPTIN5, SEPTIN6, SEPTIN9, SERAC1, SERBP1, SERF2, SERINC4, SERINC5,
SERPINB9, SERPINE2, SERPING1, SET, SETD1A, SETD1B, SETD5, SETD6, SETD9, SETDB1, SETMAR, SETX, SEZ6L2, SF3A2, SF3B1, SFMBT1, SFMBT2, SFT2D1, SFT2D2, SFT2D3, SFTA2, SFXN2, SFXN4, SGK3, SGMS1,
SGO1, SGO2, SGPL1, SGSH, SGTA, SGTB, SH2B1, SH2B3, SH2D3C, SH2D5, SH3BGR, SH3BGRL3, SH3BP1, SH3BP2, SH3BP5L, SH3GL1, SH3TC1, SH3YL1, SHARPIN, SHF, SHFL, SHKBP1, SHMT1, SHMT2, SHOC2,
SHPK, SHROOM1, SIAH1, SIDT2, SIGIRR, SIK3, SIL1, SIN3B, SINHCAF, SIRAL1, SIRT1, SIRT2, SIRT6, SKAP2, SKIC2, SKIDA1, SKIL, SKP1, SLC11A2, SLC12A3, SLC12A5, SLC12A6, SLC12A7, SLC12A9, SLC13A3,
SLC16A1, SLC16A13, SLC16A5, SLC16A6, SLC16A9, SLC17A7, SLC18B1, SLC19A1, SLC1A4, SLC1A6, SLC20A1, SLC20A2, SLC22A23, SLC22A31, SLC22A4, SLC22A5, SLC25A10, SLC25A12, SLC25A13, SLC25A16, SLC25A22, SLC25A24, SLC25A25, SLC25A26, SLC25A31,
SLC25A32, SLC25A33, SLC25A36, SLC25A37, SLC25A38, SLC25A40, SLC25A42, SLC25A43, SLC25A46, SLC25A47, SLC25A51, SLC25A53, SLC25A6, SLC26A11, SLC26A2, SLC26A6, SLC27A1, SLC27A4, SLC27A6, SLC29A1, SLC2A1, SLC2A13, SLC2A4, SLC2A4RG, SLC2A8,
SLC30A1, SLC30A7, SLC30A8, SLC31A1, SLC31A2, SLC33A1, SLC33A2, SLC34A1, SLC35A4, SLC35A5, SLC35B2, SLC35C1, SLC35D4, SLC35E1, SLC35E2B, SLC35E3, SLC35F2, SLC35F6, SLC35H1, SLC36A1, SLC37A3, SLC38A1, SLC38A2, SLC38A5, SLC38A7,
SLC39A11, SLC39A13, SLC39A14, SLC39A3, SLC39A4, SLC39A7, SLC39A8, SLC41A1, SLC41A3, SLC43A1, SLC44A2, SLC46A1, SLC48A1, SLC49A3, SLC49A4, SLC4A2, SLC4A5, SLC52A2, SLC60A2, SLC61A1, SLC66A1, SLC68A1, SLC6A6, SLC6A8, SLC6A9,
SLC7A5, SLC7A6, SLC7A7, SLC7A8, SLC8A2, SLC8B1, SLC9A1, SLC9A2, SLC9A5, SLC9A8, SLC9B1, SLC9D1, SLCO3A1, SLCO4A1, SLF2, SLK, SLMAP, SLU7, SMAD2, SMAD3, SMAD4, SMAD6, SMAD7, SMARCA4, SMARCAD1,
SMARCC2, SMARCD2, SMARCE1, SMC3, SMCHD1, SMCR8, SMG1, SMG9, SMIM1, SMIM10, SMIM10L1, SMIM12, SMIM13, SMIM26, SMIM29, SMIM7, SMNDC1, SMOX, SMPD1, SMTN, SMYD3, SMYD4, SMYD5, SNAI1, SNAP29,
SNIP1, SNN, SNRNP25, SNRNP48, SNRPA, SNRPC, SNRPE, SNRPF, SNTB2, SNX1, SNX10, SNX13, SNX16, SNX2, SNX22, SNX24, SNX25, SNX27, SNX3, SNX30, SNX5, SNX8, SOAT1, SOCS2, SOCS3,
SOCS5, SOD2, SOHLH1, SORBS3, SORT1, SOST, SOX10, SOX18, SOX8, SP1, SP100, SP6, SPACA6, SPACA9, SPAG16, SPAG4, SPAG7, SPART, SPAST, SPATA13, SPATA4, SPCS2, SPCS3, SPECC1, SPEG,
SPG11, SPG21, SPG7, SPHK1, SPHK2, SPI1, SPIN2B, SPINDOC, SPIRE1, SPIRE2, SPMAP2L, SPNS1, SPNS2, SPOCD1, SPOPL, SPPL2A, SPPL3, SPRED1, SPRED3, SPRING, SPRYD4, SPTAN1, SPTB, SPTBN4, SPTLC2,
SRC, SRCAP, SRCIN1, SRD5A1, SREK1, SRF, SRFBP1, SRGAP1, SRGAP3, SRI, SRM, SRP54, SRP9, SRPK3, SRPRA, SRRD, SRRM1, SRRM2, SRRT, SRSF2, SRSF3, SRSF5, SRSF7, SRSF9, SS18L1,
SSBP2, SSBP4, SSC4D, SSH1, SSH3, SSNA1, SSR1, SSR3, SSR4, SSRP1, ST13, ST3GAL3, ST3GAL4, ST3GAL5, ST6GAL1, ST6GALNAC2, ST6GALNAC3, ST6GALNAC6, ST7, ST7L, ST8SIA6, STAG2, STAG3, STAP2, STAR,
STARD10, STARD13, STARD4, STARD7, STAT1, STAT3, STAT5A, STAT6, STEAP1B, STEEP1, STING1, STIP1, STK17B, STK24, STK25, STK26, STK3, STK32C, STK33, STK4, STKLD1, STMN1, STOM, STON2, STPG1,
STRA6, STRBP, STRN, STRN3, STRN4, STT3A, STT3B, STUB1, STX17, STX4, STX5, STX6, STYXL1, SUB1, SUCO, SUGP1, SUGP2, SULT6B1, SUMF1, SUMF2, SUMO2, SUMO3, SUN1, SUN2, SUPT16H,
SUPT3H, SUPT4H1, SUPT5H, SUPV3L1, SURF1, SURF2, SURF6, SUSD1, SUSD6, SVBP, SWAP70, SYBU, SYCN, SYDE2, SYMPK, SYNCRIP, SYNE1, SYNGAP1, SYNGR2, SYNGR4, SYNJ2, SYNPO, SYNRG, SYPL2, SYT12,
SYT5, SZRD1, TAB2, TACC1, TACO1, TADA1, TADA3, TAF1, TAF10, TAF12, TAF4, TAF4B, TAF5L, TAF6, TAF6L, TAF8, TAF9, TAFA2, TAL1, TAMALIN, TAPT1, TARBP2, TAS1R1, TASOR2, TASP1,
TATDN1, TATDN2, TBC1D10C, TBC1D13, TBC1D14, TBC1D15, TBC1D16, TBC1D17, TBC1D2, TBC1D20, TBC1D24, TBC1D30, TBC1D31, TBC1D4, TBC1D5, TBC1D8, TBC1D9B, TBCB, TBCD, TBCEL, TBK1, TBKBP1, TBL1X, TBL1XR1, TBL2,
TBP, TBX6, TBXAS1, TCEA2, TCEAL1, TCEAL8, TCEANC, TCERG1, TCF25, TCF3, TCIRG1, TCN2, TCP1, TCP10L, TCP11L1, TCTA, TDG, TDH, TDRD3, TEAD2, TEAD3, TEF, TELO2, TENT2, TENT4A,
TENT5B, TENT5C, TERF2, TESC, TESK2, TEX10, TEX14, TEX261, TEX264, TEX29, TFAP2C, TFB1M, TFEB, TFR2, TGFB2, TGIF1, TGIF2, TGIF2-RAB5IF, TGM2, TGM5, TGOLN2, THAP5, THAP6, THAP7, THAP8,
THAP9, THBS3, THEM4, THNSL1, THNSL2, THOC5, THRA, THRAP3, THUMPD2, THUMPD3, TIGAR, TIGD1, TIGD5, TIGD6, TIMELESS, TIMM13, TIMM22, TIMM29, TIMM44, TIMM50, TIMM8A, TIMM9, TIMMDC1, TIPE1, TJP3,
TK1, TK2, TLCD2, TLCD3A, TLE3, TLE4, TLE5, TLE6, TLK1, TLK2, TLL2, TLN2, TLR9, TM2D3, TM7SF3, TM9SF4, TMA7, TMBIM6, TMC6, TMC8, TMCO1, TMED1, TMED10, TMED2, TMED3,
TMED5, TMEM102, TMEM108, TMEM11, TMEM114, TMEM116, TMEM120A, TMEM126B, TMEM131, TMEM131L, TMEM132A, TMEM134, TMEM135, TMEM141, TMEM143, TMEM144, TMEM145, TMEM147, TMEM14B, TMEM14C, TMEM150A, TMEM167A, TMEM169, TMEM185A, TMEM200B,
TMEM219, TMEM230, TMEM232, TMEM243, TMEM247, TMEM248, TMEM25, TMEM258, TMEM263, TMEM267, TMEM268, TMEM273, TMEM38A, TMEM39A, TMEM43, TMEM47, TMEM52, TMEM53, TMEM54, TMEM63A, TMEM63B, TMEM64, TMEM69, TMEM80, TMEM87B,
TMPO, TMPPE, TMPRSS4, TMUB1, TNFAIP3, TNFRSF13C, TNFRSF14, TNFRSF21, TNFRSF25, TNFRSF4, TNIP1, TNIP2, TNK2, TNKS2, TNNI2, TNNT3, TNPO2, TNRC18, TNRC6C, TNS1, TNS2, TNS3, TNXB, TOGARAM1, TOGARAM2,
TOLLIP, TOM1, TOM1L2, TOMM20, TOMM22, TOMM34, TOP1, TOP1MT, TOP2B, TOP3A, TOPAZ1, TOR1A, TOR1B, TOR3A, TP53BP2, TP53I13, TP53INP1, TP53INP2, TPD52L1, TPD52L2, TPGS2, TPH2, TPI1, TPM2, TPP1,
TPPP, TPRA1, TPRG1L, TPRN, TPTE, TRABD2A, TRAF3IP3, TRAF5, TRAM1, TRAP1, TRAPPC11, TRAPPC2L, TRAPPC3, TRAPPC8, TRAPPC9, TRDMT1, TREML2, TRIAP1, TRIB3, TRIM11, TRIM25, TRIM28, TRIM29, TRIM37, TRIM38,
TRIM39, TRIM41, TRIM45, TRIM55, TRIO, TRIP6, TRIQK, TRMT1, TRMT11, TRMT112, TRMT2A, TRMT2B, TRMT6, TRMT61A, TRPC4AP, TRPM7, TRPV3, TSC1, TSC2, TSC22D1, TSC22D2, TSC22D4, TSEN2, TSEN34, TSGA10,
TSLIG1, TSN, TSNARE1, TSNAXIP1, TSPAN14, TSPAN3, TSPAN32, TSPOAP1, TSR2, TSR3, TSSK3, TST, TTBK2, TTC12, TTC19, TTC21A, TTC21B, TTC3, TTC31, TTC33, TTC39A, TTI1, TTL, TTLL11, TTLL12,
TTLL4, TTLL9, TTYH2, TTYH3, TUBA1B, TUBA1C, TUBB, TUBB4A, TUBB4B, TULP3, TULP4, TUT4, TXLNA, TXLNG, TXN, TXNDC12, TXNDC17, TXNIP, TXNL1, TXNRD1, TXNRD2, TYW3, TZMP1, U2AF2, U2SURP,
UBA1, UBA52, UBA7, UBAC1, UBALD2, UBAP2, UBAP2L, UBE2A, UBE2B, UBE2D3, UBE2D4, UBE2I, UBE2M, UBE2N, UBE2O, UBE2Q1, UBE2Q2, UBE2R2, UBE2S, UBE2V2, UBE2Z, UBE3C, UBE3D, UBE4B, UBFD1,
UBIAD1, UBL4A, UBL5, UBN1, UBQLN4, UBR5, UBTD1, UBTF, UBXN1, UBXN10, UBXN2B, UBXN6, UBXN8, UCK2, UCKL1, UCP2, UCP3, UFD1, UGGT1, UGP2, UHRF1, UHRF2, ULK1, ULK3, ULK4,
UNC119, UNC13D, UNC79, UNC93B1, UNG, UNK, UNKL, UPF1, UPF2, UPF3A, UPF3B, UQCC5, UQCC6, UQCR11, UQCRC2, URB2, URGCP, UROD, UROS, USF2, USF3, USHBP1, USO1, USP14, USP15,
USP2, USP24, USP27X, USP28, USP31, USP32, USP36, USP38, USP39, USP42, USP49, USP5, USP51, USP54, USP6NL, USP7, USP9X, UTP11, UTP14A, UTP15, UTP18, UTP20, UTP25, UTP3, UTP4,
UTRN, UTS2B, UTS2R, UVRAG, UVSSA, VAC14, VAMP2, VAPA, VARS1, VARS2, VASN, VASP, VAT1, VAV2, VAV3, VCF1, VCP, VCPKMT, VEGFB, VEZF1, VGF, VGLL4, VILL, VIM, VIPR1,
VKORC1, VMA12, VMA21, VMA22, VMAC, VOPP1, VPS11, VPS13C, VPS13D, VPS16, VPS18, VPS26A, VPS26C, VPS28, VPS29, VPS33A, VPS35, VPS35L, VPS37B, VPS37C, VPS41, VPS50, VPS53, VPS8, VPS9D1,
VSIG10, VSIG10L, VSIG8, VSIR, VTI1A, VTN, VWA7, WAC, WAS, WASHC2A, WASHC2C, WASHC4, WASHC5, WBP2, WBP2NL, WDFY1, WDR1, WDR11, WDR17, WDR18, WDR19, WDR20, WDR26, WDR36, WDR43,
WDR47, WDR48, WDR53, WDR6, WDR62, WDR74, WDR75, WDR77, WDR81, WDR82, WDR89, WDSUB1, WEE1, WFIKKN1, WIF1, WIPI1, WIZ, WNT10B, WNT2B, WNT9A, WSB1, WSB2, WSCD2, WTAP, WWC2,
WWP2, XKR9, XPNPEP1, XPNPEP3, XPO1, XRCC1, XRCC2, XRCC4, XRCC6, XRN2, XRRA1, XTBD1, XXYLT1, XYLB, YAF2, YAP1, YBEY, YBX1, YBX2, YBX3, YES1, YIF1A, YJU2B, YOD1, YPEL1,
YPEL5, YRDC, YTHDF1, YTHDF2, YTHDF3, YWHAB, YWHAG, YWHAQ, YWHAZ, ZAR1, ZAR1L, ZBED6, ZBTB1, ZBTB18, ZBTB2, ZBTB21, ZBTB22, ZBTB24, ZBTB25, ZBTB26, ZBTB32, ZBTB35, ZBTB37, ZBTB38, ZBTB40,
ZBTB44, ZBTB45, ZBTB48, ZBTB49, ZBTB7A, ZBTB7B, ZC3H11A, ZC3H12A, ZC3H12D, ZC3H15, ZC3H18, ZC3H4, ZC3H6, ZC3H7A, ZC3HAV1, ZCCHC2, ZCCHC4, ZCCHC7, ZCRB1, ZCWPW1, ZDHHC14, ZDHHC17, ZDHHC18, ZDHHC4, ZDHHC5,
ZDHHC6, ZDHHC7, ZDHHC9, ZFAND2A, ZFAND6, ZFAT, ZFP1, ZFP36, ZFP62, ZFP64, ZFP69, ZFTA, ZFTRAF1, ZFX, ZFYVE26, ZFYVE9, ZG16B, ZGRF1, ZHX1, ZHX1-C8orf76, ZIC1, ZKSCAN2, ZKSCAN4, ZMAT3, ZMPSTE24,
ZMYM3, ZMYM4, ZMYM5, ZMYM6, ZMYND8, ZNF146, ZNF16, ZNF19, ZNF195, ZNF202, ZNF207, ZNF212, ZNF213, ZNF217, ZNF250, ZNF253, ZNF263, ZNF267, ZNF275, ZNF276, ZNF280A, ZNF280D, ZNF292, ZNF296, ZNF3,
ZNF311, ZNF316, ZNF318, ZNF32, ZNF321P, ZNF322, ZNF324, ZNF33B, ZNF354B, ZNF367, ZNF391, ZNF397, ZNF407, ZNF425, ZNF428, ZNF436, ZNF44, ZNF445, ZNF460, ZNF467, ZNF485, ZNF487, ZNF496, ZNF497, ZNF503,
ZNF507, ZNF512, ZNF512B, ZNF513, ZNF514, ZNF518B, ZNF521, ZNF524, ZNF526, ZNF529, ZNF544, ZNF554, ZNF565, ZNF57, ZNF574, ZNF580, ZNF581, ZNF584, ZNF587B, ZNF593, ZNF598, ZNF607, ZNF608, ZNF616, ZNF623,
ZNF639, ZNF668, ZNF672, ZNF692, ZNF696, ZNF699, ZNF7, ZNF706, ZNF710, ZNF746, ZNF747, ZNF771, ZNF775, ZNF785, ZNF786, ZNF789, ZNF792, ZNF799, ZNF800, ZNF81, ZNF816, ZNF821, ZNF839, ZNF84, ZNF862,
ZNF865, ZNF93, ZNFX1, ZNHIT6, ZNRF2, ZNRF3, ZPR1, ZSCAN12, ZSCAN2, ZSCAN26, ZSCAN5A, ZSWIM4, ZSWIM7, ZSWIM8, ZYG11B, ZYX, ZZZ3
